Organism: Homo sapiens
Source: ChEA3 tissue library, breast
Content: genes co-expressed with the factor in samples of this tissue

Co-expressed genes (300):
MED13, ZNF217, APPBP2, NCOA3, RBAK, ZNF12, CHD6, GRHL2, USP32, HECTD1, INTS2, RPS6KB1, AP1G1, STX6, GAPVD1, TLK2, ZC3H11A, EPB41L5, HEATR6, TRIM37, SLC9A2, CLTC, ZBED6, CHD8, TOP2B,
DDX6, CAND1, PPP1R15B, ZBTB6, ATP9A, UBE4A, ATMIN, ZFP62, TDRKH, DHX40, SETDB1, SMG8, ZNF572, PPP6R3, SYTL2, CERS2, ATG2B, NRCAM, ZMYM2, FAM106DP, DICER1, BRWD1, SPOPL, DIP2B, PPM1D,
SACK1B, INPP4B, HIPK1, ZDHHC20, GPHRB, MREG, VPS45, NSD1, CPNE3, ARHGAP12, PRICKLE2, TSPYL1, PSMD6, SPTSSB, KLHL12, ZNF627, ZBTB41, CCNT1, ZFP1, ZMYND11, DMXL2, PCDHA11, TBK1, SUCO, NMD3,
HELZ, SEMA3C, TRIQK, SLC38A1, RABGAP1, SIKE1, TMCC1, SIX4, CDH1, CSDE1, ADGRG6, SCAF8, UBR3, NRAS, RNF139, PLEKHF2, ARID2, RP3-382I10.7, MTMR4, CMTR2, GTF2I, DPY19L4, RBM12B, LMBR1, PRKAR1A,
LNX2, STRBP, LRRC37A16P, TUBD1, SMARCD2, TANC2, PTBP3, SULF2, SLC25A24, DNAJC13, EIF4B, MIER3, ASB7, MAP4K3, CCDC47, MYO5C, COIL, PRELID3B, GSK3B, DMXL1, BCAS3, PCDHAC2, TBC1D30, IDE, SPICE1,
NIPAL2, PPP1R3D, BRIP1, AP4E1, GOLGA5, CDC42SE1, SP1, ZFP90, SLC7A2, COG3, CEP350, SGPL1, PIP5K1A, ZNF510, PIK3R4, MON2, SCAMP1, RRN3, VANGL1, RAB22A, LRBA, BIRC6, KDM3B, ADAMTS19, ATAD2B,
MB21D2, SP3, GPD1L, ZNF254, HMGN1, LRRC1, DSCAM, B3GALNT1, ZNF252P, TRPM7, ANKIB1, GAN, DCTN5, NRIP1, NUCKS1, PARD6B, ZNF140, KRT18, KMT5B, ERCC6L2, ZNF845, ANXA9, IGSF3, RALGAPA1, GNA13,
SNX4, SLC35A1, ATR, GTF3C1, ARPP19, ZNF287, ANKRD18EP, CDYL2, BAG5, AGGF1, ZNF138, UBR5, UBFD1, ATXN7, ZNF148, ESRP1, TRAPPC10, HACD3, AREL1, SMIM14, PMS2, NEBL, EMP2, DIDO1, DMRTA1,
VMP1, EXD2, MAPK6, COPB2, NELFCD, SYNJ2BP, PCDHGB5, SERINC5, VIRMA, NBN, MAP10, BAGE2, PTPRK, SQLE, CAMSAP1, STYX, RRM2B, IREB2, STAM2, H3C6, TMED10, LPCAT1, EEIG2, EPHA4, ATP6V1A,
ATXN7L3B, SUDS3, FBXO21, RBM27, FEM1B, PRMT6, COP1, TADA1, SPIN1, SYT10, ZDHHC23, SETX, FTSJ3, ERI2, SOCS4, LARP4, ZBTB1, NBEA, PDS5B, GID8, DCP2, PANK3, ZBTB11, FAM199X, GOLPH3L,
DDX42, SNX14, ZBTB33, GFRA1, CRNKL1, DHX9, FBXW11, RC3H2, ZBTB26, GTF2IP4, SLC39A9, MBTPS1, RPE, SYTL5, ELK4, TMED8, SLC44A1, ZNF75D, BCAS2, CEP15, PPM1H, PARG, LMBRD2, RP5-1049G16.4, ALG10,
SLC2A3P4, SPPL2A, FOXA1, HAPSTR1, RAB3D, MAP7, RP11-15E18.5, OCLN, RPL7P39, CCDC170, VSIG10, HENMT1, DTNA, KLHL36, TPTE, ZNF730, TOGARAM1, SETD3, MGA, TBC1D5, PALB2, NUDT12, BTBD7, ZNF654, ASCC3

Transcription factor: KDM5B (lysine demethylase 5B)
